P00040 Metabotropic glutamate receptor group II pathway
Mus musculus, miEAA, miRWalk Pathways mature

microRNAs (32):
mmu-let-7b-5p, mmu-let-7d-5p, mmu-miR-124-3p, mmu-miR-134-5p, mmu-miR-136-5p, mmu-miR-149-5p, mmu-miR-15a-5p, mmu-miR-17-5p, mmu-miR-181a-5p, mmu-miR-190a-5p, mmu-miR-19b-3p, mmu-miR-206-3p, mmu-miR-223-3p, mmu-miR-24-3p, mmu-miR-26a-5p, mmu-miR-297a-5p, mmu-miR-301b-3p, mmu-miR-30a-5p, mmu-miR-30d-5p, mmu-miR-30e-5p, mmu-miR-324-3p, mmu-miR-340-5p, mmu-miR-34b-5p, mmu-miR-362-5p, mmu-miR-381-3p,
mmu-miR-425-5p, mmu-miR-451a, mmu-miR-495-3p, mmu-miR-541-5p, mmu-miR-758-3p, mmu-miR-7b-5p, mmu-miR-9-5p
